# transport

Organism: Candida albicans SC5314
Source: Gene Ontology annotations
Aspect: biological process
Further genes annotated only to more specific terms: 823
Evidence codes: ISS sequence or structural similarity

The directed movement of substances (such as macromolecules, small molecules, ions) or cellular components (such as complexes and organelles) into, out of or within a cell, or between cells, or within a multicellular organism by means of some agent such as a transporter or a transporter complex, a pore or a motor protein.

Genes annotated directly (21):
- ADP1 (putative ATP-dependent permease): acts upstream of or within, ISS PMID:16254441
- ATM1 (ATP-binding cassette Fe/S cluster precursor transporter): acts upstream of or within, ISS PMID:16254441
- CAALFM_C406910WA (uncharacterized protein): acts upstream of or within, ISS PMID:16254441
- CAALFM_CR08200CA (ATP-binding cassette bilirubin transporter): acts upstream of or within, ISS PMID:16254441
- CDR1 (ATP-binding cassette multidrug transporter): acts upstream of or within, ISS PMID:16254441
- CDR11 (Cdr11p): acts upstream of or within, ISS PMID:16254441
- CDR2 (Cdr2p): acts upstream of or within, ISS PMID:16254441
- CDR3 (Cdr3p): acts upstream of or within, ISS PMID:16254441
- CDR4 (Cdr4p): acts upstream of or within, ISS PMID:16254441
- FCY23 (Fcy23p): acts upstream of or within, ISS PMID:15504867
- FCY24 (Fcy24p): acts upstream of or within, ISS PMID:15504867
- HST6 (ATP-binding cassette alpha-factor transporter): acts upstream of or within, ISS PMID:9489670
- MDL1 (ATP-binding cassette permease): acts upstream of or within, ISS PMID:16254441
- MDL2 (Mdl2p): acts upstream of or within, ISS PMID:16254441
- MLT1 (Mlt1p): acts upstream of or within, ISS PMID:16254441
- PXA1 (ATP-binding cassette long-chain fatty acid transporter): acts upstream of or within, ISS PMID:16254441
- PXA2 (ATP-binding cassette long-chain fatty acid transporter): acts upstream of or within, ISS PMID:16254441
- ROA1 (Roa1p): acts upstream of or within, ISS PMID:16254441
- SNQ2 (ATP-binding cassette transporter): acts upstream of or within, ISS PMID:16254441
- YCF1 (ATP-binding cassette glutathione S-conjugate transporter): acts upstream of or within, ISS PMID:16254441
- YOR1 (ATP-binding cassette transporter): acts upstream of or within, ISS PMID:16254441

Identifier: GO:0006810
Parent terms: is a establishment of localization
Child terms with annotated genes: monoatomic ion transport (126); neurotransmitter transport (1); amino acid transport (57); lipid transport (42); carbohydrate transport (28); hormone transport (1); protein transport (220); inorganic anion transport (25); arsenite transport (1); organophosphate ester transport (44); peptide transport (20); organic acid transport (64); organic hydroxy compound transport (12); vesicle-mediated transport (231); one-carbon compound transport (5); vesicle cargo loading (6); fluid transport (1); xenobiotic transport (44); secretion (35); intracellular transport (348); vitamin transport (13); transmembrane transport (367); nitrogen compound transport (162); sulfur compound transport (13); import into cell (101); microtubule-based transport (14); export from cell (83); carbohydrate derivative transport (19)
